# hsa-miR-374a

Organism: Homo sapiens
Source: Harmonizome dataset TargetScan Predicted Conserved microRNA Targets
Set type: microRNA
Association: target gene-microRNA associations predicted using conserved miRNA seed sequences
Measurement: association by computational motif search

Genes (673):
CYP26A1, ATXN1, PRR16, TRIOBP, ABR, HAPLN1, TAF4B, EIF2AK4, GADD45A, ACVR2B, DLG2, MAP2K6, TACC1, FAF2, HSBP1, OCRL, NRN1, LCA5, SHANK3, NRG2, KLHL29, TSPOAP1, EN2, NKX2-2, MMP14,
NTF3, DCP2, PARD6B, WNT5A, BOLA3, PARP8, HDAC9, PMPCB, HR, ATAD2, RC3H2, PITX2, PRRG1, HECTD1, ANLN, C11orf87, MEF2D, N4BP2, TMEM108, MSX1, TET3, RGS14, SLC15A4, CRTC2, SEMA3D,
CCL2, EN1, FGFR2, UGCG, SMKR1, PPM1H, TMEM123, FAM222B, GNB2, AKT1, FBXL3, SYP, HECTD4, TMEM267, ZSWIM6, FGF18, VEGFA, EDAR, NPTX2, PROK2, SLIT3, SNX4, NMT1, PRKG2, DUSP6,
NME5, PDE10A, MYT1L, NCOA1, FOXD3, NHLRC2, ZER1, CDC42BPB, NEUROG2, CEBPB, GRAMD1B, PDE4B, TGFA, MICU3, BHLHE40, PPP2R2A, ZDHHC5, IL10, VAMP2, TEAD3, ADRB1, CCL8, ANKRD13C, SF1, GAS7,
APOBEC4, NCK1, PLPP3, POMP, ABCA8, CNTN4, ATF2, KERA, HSPA4, DZIP1L, SYNE1, WNT5B, LIN9, MAP2K4, PDE7B, UBXN4, METTL21A, HOXA10, SERTAD2, CHRDL2, IKZF2, FCRL1, UBE2H, DUSP19, SRSF7,
MMRN1, C11orf58, TNRC6A, PTPN12, MYLK, SCN5A, AFF1, NRDE2, SP1, AHDC1, ARHGAP23, METRNL, LVRN, C18orf63, ATP8B2, DUSP8, CELF4, HIVEP1, CLDN14, SCRN3, PRKCD, RIPOR2, GCOM1, ELOVL7, KIAA1143,
GNPNAT1, DLG3, SMAD6, LOX, ZCCHC14, PTPN14, SEZ6L, EPHA4, NCOA6, RSF1, SLC16A14, ACTN4, ABAT, FBXO42, LYST, ETNK1, ACTN1, ZBTB34, MYLK4, CD47, PRIMA1, MEX3B, EFNA2, KSR2, RNF38,
GPATCH2L, MCFD2, ENSA, PDPK1, IQSEC2, HEG1, NUAK1, RNF214, MID2, ARRB1, CEMIP, NTN1, HERC4, MAPK6, PNRC1, NUMB, ZBTB46, ERRFI1, UFSP2, SEMA5A, FNIP1, STYX, CCDC89, MECP2, PMEPA1,
PCDH10, HOXA11, WDR11, EPS15, LIN54, NEDD4L, ADAMTSL3, LDLRAD4, ARHGEF40, GBX2, TET2, CNOT8, DOK6, MYO16, CSMD2, TBC1D23, LARP1, TFDP1, SLC12A5, CNOT2, STUM, WNT16, RER1, ACSL6, BSDC1,
NLN, EIF4G1, ARHGAP20, ZNF217, FGF9, SLC24A2, CCDC148, STMN2, TAF5L, CEP350, CLIP4, KTN1, MLX, UST, FZD5, TMEM117, DLGAP1, MEX3C, EPAS1, SCN2B, WRN, KIF20A, EIF2S2, LPAR1, RHOQ,
HERC2, PPP6R1, BMPER, PDZD2, PAQR3, AFF4, SNTB2, ACTR10, NEO1, ADORA2B, SEC63, RNF44, KLF3, ATMIN, CEBPA, ASCL1, SLC6A14, GOPC, RASSF8, ZMYM1, ATP1A1, WDR20, CYP26B1, GTF2A2, BACH2,
PI15, ZNF644, PTPN11, RC3H1, FLT1, CRIM1, TXLNB, STK38L, SETD1B, HSPE1-MOB4, CPEB4, RFX4, MOB4, STAG3L4, KAT6A, AMD1, PDLIM5, ETV6, RGS7BP, ABCA9, HES1, PHRF1, CXADR, MED13, GABPA,
RNF222, KHDC4, EPHA8, GRAMD4, ZNF81, RORB, FREM1, EDIL3, SPRY2, BMP2, RANBP9, NR4A2, SOX4, ARID5B, C5orf47, FABP2, NFYB, SHISA6, EDEM3, NFKBIZ, ING1, TLE4, TMC7, GTPBP1, PTEN,
USP30, FOSB, PAXIP1, PLXNA2, PAPPA, FOXD2, NR2F2, DACH1, PPP1R2, CSNK1G1, MAML1, INHBB, DMD, TRAPPC8, GRAMD1A, CD40LG, SPTLC1, CCSER2, ZNF423, ZNF710, TCEAL7, UBE2E3, TAFA2, CHD7, NR3C1,
PELI1, GATA3, NHSL1, MRTFA, NOVA1, DMXL1, XK, TFAP4, ARK2C, DESI1, PNPT1, FEZF1, MKX, DIP2C, JMY, SCN2A, TOP1, PDP2, SP5, PIKFYVE, KDSR, MGAT4A, PCGF3, FRMD4A, MBLAC2,
ZC3H6, RAB10, SETD2, FBXL5, ADAM10, PWWP3B, NIPBL, PPP1R3F, ERC1, CDK19, SMARCAD1, DENND4A, RGCC, PABPC1, CBX4, TNRC6B, IQCK, RBMS1, ABCE1, CCND1, OSBP, ST8SIA2, CRAMP1, COG3, NTM,
NOG, ZC3H7B, SETD7, ARL15, PCDH19, SHOX, EIF4G2, REPS2, TTC39B, YOD1, L1CAM, PURA, FOXP1, RBM27, BEND4, AXIN2, DGAT2, CSMD1, PCF11, SMYD3, BCLAF3, ISL1, SPTSSB, RPE65, SLC10A7,
RAB5B, MAP6D1, GLG1, PDE4D, ARCN1, HOXB3, SPO11, HCFC1, SYT1, HIVEP2, PRDX3, SEC23IP, C19orf81, RELCH, CDA, MINAR1, AKAP6, COL24A1, MME, HIPK2, STK4, RAPH1, CCER1, CFAP44, APC,
STRN, ASB4, UBAP2L, BTBD7, FOXG1, KANSL1L, CHD9, PHACTR2, CLCN5, TNRC18, TRUB1, SMYD4, TNKS2, MIA2, NPAS2, EXOC5, NOTCH2, AGFG2, ASPN, PRRC2C, ADGRL2, TRERF1, ARL2BP, SRPK2, PDCD10,
MZT1, MBNL2, SRCIN1, ADNP, IFIT5, SOS1, RCOR1, GLIS3, DCLK1, NEUROD1, RYBP, MED12L, SRGAP1, FECH, CALD1, IQSEC1, ZFP91, DYRK1A, OCIAD1, CHD6, COPS2, KIAA0408, RAI1, MEIS1, CYTH3,
DENND1B, FGF5, TENT5A, ORC5, ID4, G2E3, GPT2, AFF3, BCAP29, EGR2, MAP2, ENOSF1, CAPZA2, ZCCHC24, RUNX1, FOXO1, DDI1, PDE4A, PHF21A, RORA, CELF2, MEX3A, ABTB3, HUNK, PCNX1,
SKI, SNTB1, PTBP1, MEGF10, NECAB1, NUMBL, SSPN, BCL11B, CBL, PAX6, CNST, LMX1A, RAB22A, RTN4RL1, SLC7A14, CYBRD1, TRAPPC10, MAPK1IP1L, PSMF1, NR4A3, ARID4B, PKNOX1, ZNF236, ANK3, LEMD3,
CNTFR, ARID2, RIC1, SP4, SATB1, CADM2, USP47, TPRG1, SLC2A2, MFAP3L, PPP2R2C, FRMPD4, LRP8, HLF, GREM2, ANTXR1, EBF3, SMARCC1, SLC9A2, ZEB2, ELL2, RBSN, FRS2, PRPF40A, LMLN,
FAM169A, CSRNP3, UBE2J1, ESRRG, ARHGAP5, NXPE3, SMAD5, GPC6, GOLGA3, CREB5, CTTNBP2NL, QKI, KDM7A, MID1, RRP15, ATXN7L1, TMED5, SETBP1, NFIX, LIN7C, DSEL, KLHL8, ZBTB38, ANAPC16, H3-3B,
ACSL4, KCNN3, RHBDD1, SHANK2, PRKCE, INO80D, SPOPL, NRK, ATP2B2, ZBTB43, TENM1, TMEM181, MYO10, ZNF24, CILK1, MON2, WWC2, SYT14, XIAP, ONECUT2, BACE1, MBNL1, TCF4, ZC3H12B, NFIB,
ZDHHC9, MTCL3, PCDHA4, PCDHA10, PCDHAC2, PCDHAC1, PCDHA9, PCDHA8, CCL22, PCDHA11, PCDHA12, PCDHA7, PCDHA6, PCDHA1, PCDHA3, PCDHA2, PCDHA5, PCDHA13, GTPBP10, ADCY1, CREB1, MCTP2, SLC5A12, SPPL3, PPARGC1A,
NFIA, FBXO32, SLC6A17, CREB3L2, PRKCA, ANTXR2, ADAMTS5, LARP4B, BCAT1, TAOK1, PLAG1, BTBD9, RTKN2, LMO4, ZNF704, ATXN7, MAP3K2, CAMSAP2, SOCS4, USP46, DSG3, CALU, ANKRD12

Link: http://www.targetscan.org/cgi-bin/targetscan/vert_70/targetscan.cgi?mirg=hsa-miR-374a
